Organism: Saccharomyces cerevisiae S288C
Source: Gene Ontology annotations
Aspect: biological process
Evidence codes: IBA biological aspect of ancestor; IDA direct assay; IEA electronic annotation; IGI genetic interaction; IMP mutant phenotype; NAS non-traceable author statement; TAS traceable author statement

Genes annotated directly (28):
- CHC1 (clathrin heavy chain): involved in, IMP PMID:27062026; IBA
- DOP1 (Dop1p): involved in, IMP PMID:16301316; IEA
- ENT3 (Ent3p): involved in, IMP PMID:12483220; IBA
- ENT5 (Ent5p): involved in, IMP PMID:12483220
- GGA1 (ubiquitin-binding protein): involved in, IMP PMID:15039776; IBA; IEA
- GGA2 (phosphatidylinositol 4-phosphate-binding protein): involved in, IMP PMID:15039776; IBA; IEA
- MON2 (Mon2p): involved in, IMP PMID:16301316
- MUK1 (guanine nucleotide exchange factor MUK1): involved in, IGI with VPS9 PMID:23612966
- PEP1 (type I sorting receptor): involved in, TAS PMID:25533483; IBA
- PEP12 (SNAP receptor PEP12): involved in, NAS PMID:12453154
- PEP3 (tethering complex subunit PEP3): involved in, IGI with PEP5 PMID:11422941
- PEP5 (tethering complex subunit PEP5): involved in, IGI with PEP3 PMID:11422941
- PEP7 (phosphatidylinositol-3-phosphate binding protein): involved in, IMP PMID:9168472; IGI with VPS45 PMID:9335586
- SNC1 (SNAP receptor SNC1): involved in, NAS PMID:12453154
- SNC2 (SNAP receptor SNC2): involved in, NAS PMID:12453154
- SYN8 (syntaxin): involved in, NAS PMID:12453154
- SYS1 (Sys1p): involved in, IGI with YPT6 PMID:8923208; IBA
- TLG1 (Tlg1p): involved in, NAS PMID:12453154
- VPS13 (membrane morphogenesis protein VPS13): involved in, IDA PMID:28122955
- VPS16 (tethering complex subunit VPS16): involved in, IMP PMID:11422941
- VPS21 (Rab family GTPase VPS21): involved in, IGI with YPT52 PMID:22748138; IMP PMID:22748138; IGI with YPT52 PMID:23612966; IMP PMID:23612966
- VPS45 (Vps45p): involved in, IGI with PEP7 PMID:9335586
- VPS9 (guanine nucleotide exchange factor VPS9): involved in, IMP PMID:22748138; IGI with MUK1 PMID:23612966; IMP PMID:23612966
- VTI1 (v-SNARE protein VTI1): involved in, NAS PMID:12453154
- YKT6 (palmitoyltransferase YKT6): involved in, NAS PMID:12453154
- YPT52 (Rab family GTPase YPT52): involved in, IGI with VPS21 PMID:22748138; IMP PMID:22748138; IGI with VPS21 PMID:23612966
- YPT53 (Rab family GTPase YPT53): involved in, IGI with VPS21 PMID:22748138
- YPT6 (Rab family GTPase YPT6): involved in, IMP PMID:8923208

Genes annotated directly: involved in, IBA (4):
VTH1 VTH2 YNR065C YNR066C

Complexes and other annotated entities (6):
- Endosomal SNARE complex PEP12-VTI1-TLG1-SNC2: involved in, NAS PMID:12453154
- Endosomal SNARE complex PEP12-VTI1-SYN8-YKT6: involved in, NAS PMID:12453154
- Endosomal SNARE complex PEP12-VTI1-SYN8-SNC2: involved in, NAS PMID:12453154
- Endosomal SNARE complex PEP12-VTI1-TLG1-YKT6: involved in, NAS PMID:12453154
- Endosomal SNARE complex PEP12-VTI1-TLG1-SNC1: involved in, NAS PMID:12453154
- Endosomal SNARE complex PEP12-VTI1-SYN8-SNC1: involved in, NAS PMID:12453154

GO term: Golgi to endosome transport
The directed movement of substances from the Golgi to early sorting endosomes. Clathrin vesicles transport substances from the trans-Golgi to endosomes.
Identifier: GO:0006895
Synonyms: Golgi to endosome vesicle-mediated transport; TGN to endosome transport; trans-Golgi to endosome transport
Parent terms: is a post-Golgi vesicle-mediated transport; is a cytosolic transport
